MTO1 (Saccharomyces cerevisiae): relations recorded in curated interaction databases

MTO1 interacts with CCR4 (BioGRID) [PMID 29158339]; SSA2 (IntAct) [PMID 16429126].